Relations of Homo sapiens ZNF470 in curated interaction databases, through Pathway Commons

ZNF470 interacts with DDX39A (BioGRID) [PMID 32393512]; ITFG1 (BioGRID) [PMID 25437307].